GO term: poly(U) RNA binding
Species: Drosophila melanogaster
Database: Gene Ontology annotations
Description: Binding to a sequence of uracil residues in an RNA molecule.
Identifier: GO:0008266
Synonyms: poly(U) binding
Parent terms: is a poly-pyrimidine tract binding
Aspect: molecular function
Evidence codes: IDA direct assay; IEA electronic annotation; ISS sequence or structural similarity

Genes annotated directly (6):
- elav (embryonic lethal abnormal vision): enables, IDA PMID:12591606; IEA
- fne (found in neurons): enables, IDA PMID:12591606
- ssx (sister-of-Sex-lethal): enables, IEA
- snf (sans fille): enables, IDA PMID:19727396
- Sxl (Sex lethal): enables, IDA PMID:10864047; IDA PMID:7516476; IDA (has input tra) PMID:7680770; IEA
- Rbp6 (RNA-binding protein 6): enables, ISS
